Organism: Mus musculus
Source: Alliance of Genome Resources disease annotations
Evidence codes: IEA electronic annotation

Associated genes (1):
- Comt (catechol-O-methyltransferase): implicated via orthology, IEA based on COMT (Hsa)

Disease: bulimia nervosa
An eating disorder characterized by the restraining of food intake for a period of time followed by an over intake or binging period that results in feelings of guilt and low self-esteem.
Identifier: DOID:12129
Synonyms: BN; hyperorexia nervosa
Parent terms: is a eating disorder; is a Bulimia
